# L-threonine metabolic process

Organism: Mus musculus
Source: Gene Ontology annotations
Aspect: biological process
Evidence codes: IMP mutant phenotype

The chemical reactions and pathways involving threonine (2-amino-3-hydroxybutyric acid), a polar, uncharged, essential amino acid found in peptide linkage in proteins.

Genes annotated directly (1):
- Phgdh (3-phosphoglycerate dehydrogenase): acts upstream of or within, IMP (occurs in spinal cord) PMID:19114063

Further genes annotated to more specific terms (4):
Sdsl Sds Gcat Tdh

Identifier: GO:0006566
Synonyms: threonine metabolism
Parent terms: is a proteinogenic amino acid metabolic process
Child terms with annotated genes: L-threonine catabolic process (4)
